Deafness_IsolatedAndComplex (part 1 of 2)
Homo sapiens, PanelApp Australia gene panels (green: diagnostic grade; amber: borderline; red: low evidence)

This panel contains genes associated with: 1) Isolated deafness 2) Syndromic deafness 3) Auditory neuropathy spectrum Auditory neuropathy spectrum presents with absent or markedly abnormal auditory nerve function measures, such as auditory brainstem response (ABR), and normal measures of sensory hair cell function, such as otoacoustic emissions and cochlear microphonics. This panel was originally designed for the Melbourne Genomics Congenital Deafness Flagship. With special thanks to Rachel Burt and Lilian Downie. The panel incorporates the ClinGen Hearing Loss gene-validity assessments with thanks to Lilian Downie, and the Royal Melbourne Hospital Hearing Loss panel with thanks to Bryony Thompson. It has been compared with the Genomics England PanelApp 'Monogenic hearing loss' V5.47, with all discrepancies reviewed and resolved (November 2025).

Parent terms: is a Hearing and ear disorders

Genes on the panel (355):
- ABCC1: amber, (monoallelic; Nonsyndromic hearing loss; Deafness-77, autosomal dominant (DFNA77), MIM#618915) PMID:31273342
- ABHD12: green, (biallelic; Polyneuropathy, hearing loss, ataxia, retinitis pigmentosa, and cataract, MIM# 612674) PMID:20797687 PMID:24697911
- ACOX1: green, (monoallelic; Mitchell syndrome, MIM# 618960) PMID:32169171
- ACTB: green, (monoallelic; Baraitser-Winter syndrome 1, MIM# 243310; Dystonia, juvenile-onset, MIM# 607371) PMID:25052316 PMID:29788902
- ACTG1 (actin gamma 1): green, (monoallelic; Deafness, autosomal dominant 20/26, MIM# 604717) PMID:13680526 PMID:14684684
- ADAMTS1: red, (biallelic; Nonsyndromic genetic hearing loss MONDO:0019497, ADAMTS1-related) PMID:34135477
- ADCY1: red, (biallelic; Deafness, autosomal recessive 44, MIM# 610154) PMID:24482543
- ADGRV1: green, (biallelic; Usher syndrome, type 2C, MIM# 605472) PMID:22147658 PMID:25572244
- AFG2A: green, (biallelic; Epilepsy, hearing loss, and mental retardation syndrome, MIM#	616577) PMID:26299366
- AFG2B: green, (biallelic; Neurodevelopmental disorder with hearing loss and spasticity, MIM# 619616; Deafness, autosomal recessive 119, MIM# 619615) PMID:34626583
- AIFM1: green, (x-linked; Deafness, X-linked 5, MIM# 300614) PMID:25986071
- AK2: green, (biallelic; Reticular dysgenesis MIM# 267500; Combined immunodeficiency) PMID:19043417 PMID:19043416
- ALMS1 (ALMS1 centrosome and basal body associated protein): green, (biallelic; Alstrom syndrome, MIM# 203800) PMID:11941369 PMID:17594715
- AMMECR1: green, (x-linked; Midface hypoplasia, hearing impairment, elliptocytosis, and nephrocalcinosis, MIM# 300990) PMID:27811305 PMID:28089922
- ANKRD24: red, (biallelic; sensorineural hearing loss disorder MONDO:0020678, ANKRD24-related)
- AP1B1: green, (biallelic; Keratitis-ichthyosis-deafness syndrome, autosomal recessive, MIM#	242150; Intellectual disability) PMID:31630788 PMID:31630791
- AP1S1: green, (biallelic; MEDNIK syndrome, MONDO:0012251)
- ARSG: green, (biallelic; Usher syndrome, type IV, 618144) PMID:29300381 PMID:20679209
- ATF6: amber, (biallelic; ATF6-related retinopathy MONDO:0100447) PMID:39570676
- ATP11A: green, (monoallelic; Deafness, autosomal dominant 84, MIM# 619810; Auditory neuropathy, autosomal dominant 2, MIM# 620384) PMID:35278131 PMID:36300302
- ATP2B2: green, (monoallelic; Deafness, autosomal dominant 82, MIM# 619804; {Deafness, autosomal recessive 12, modifier of}, MIM# 601386) PMID:30535804 PMID:15829536
- ATP6V1B1: green, (both monoallelic and biallelic; Distal renal tubular acidosis 2 with progressive sensorineural hearing loss, MIM# 267300) PMID:9916796 PMID:12414817
- ATP6V1B2: green, (monoallelic; Zimmermann-Laband syndrome 2, MIM# 616455; Deafness, congenital, with onychodystrophy, autosomal dominant, MIM# 124480) PMID:28396750
- BCAP31: green, (x-linked; Deafness, dystonia, and cerebral hypomyelination, MIM#	300475) PMID:24011989 PMID:31330203
- BCS1L: green, (biallelic; Bjornstad syndrome, MIM# 262000; Leigh syndrome, MIM# 256000) PMID:26563427 PMID:24172246
- BDP1: red, (biallelic; Deafness, autosomal recessive 112, MIM#618257) PMID:24312468 PMID:25060281
- BRAF: green, (monoallelic; Noonan Syndrome with Multiple Lentigines, OMIM # 613707)
- BSND: green, (biallelic; Sensorineural deafness with mild renal dysfunction, MIM# 602522; Bartter syndrome, type 4a, MIM# 602522) PMID:19646679
- CABP2: green, (biallelic; Deafness, autosomal recessive 93, MIM# 614899) PMID:22981119 PMID:31661684
- CACNA1D: amber, (biallelic; Sinoatrial node dysfunction and deafness, MIM# 614896) PMID:21131953 PMID:15357422
- CATSPER2: red, (unknown)
- CCDC50: amber, (monoallelic; Deafness, autosomal dominant 44, MIM#	607453; Childhood onset deafness, progressive) PMID:17503326 PMID:27911912
- CD151: amber, (biallelic; Nephropathy with pretibial epidermolysis bullosa and deafness, MIM#609057) PMID:15265795 PMID:29138120
- CD164: green, (monoallelic; Deafness, autosomal dominant 66, MIM#	616969) PMID:26197441 PMID:35254497
- CDC14A: green, (biallelic; Deafness, autosomal recessive 32, with or without immotile sperm, MIM# 608653) PMID:29293958 PMID:27259055
- CDC27: green, (monoallelic; craniofacial microsomia MONDO:0015397) PMID:38731925
- CDH23: green, (biallelic; Usher syndrome, type 1D (MIM# 601067); Deafness, autosomal recessive 12 (MIM # 601386)) PMID:11138009 PMID:25468891
- CDK5RAP2: green, (biallelic; Microcephaly 3, primary, autosomal recessive, MIM# 604804; MONDO:0011488) PMID:15793586 PMID:22887808
- CEACAM16: green, (both monoallelic and biallelic; Deafness, autosomal dominant 4B, MIM# 614614; Deafness, autosomal recessive 113, MIM# 618410) PMID:21368133 PMID:22544735
- CEMIP (cell migration inducing hyaluronidase 1): red, (biallelic; Nonsyndromic genetic hearing loss, MONDO:0019497)
- CENPP: red, (monoallelic; autosomal dominant nonsyndromic hearing loss; MONDO:0019587) PMID:36071244
- CEP250 (centrosomal protein 250): green, (biallelic; Cone-rod dystrophy and hearing loss 2, MIM# 618358) PMID:24780881 PMID:29718797
- CEP78: green, (biallelic; Cone-rod dystrophy and hearing loss, MIM#617236) PMID:28005958 PMID:27588451
- CHD7: green, (monoallelic; CHARGE syndrome, MIM# 214800)
- CHSY1: green, (biallelic; Temtamy preaxial brachydactyly syndrome, MIM# 605282, MONDO:0011533; CHSY1-CDG (Disorders of protein O-glycosylation, O-mannosylglycan synthesis deficiencies)) PMID:21129728 PMID:21129727
- CIB2: green, (biallelic; Deafness, autosomal recessive 48, MIM# 609439) PMID:23023331 PMID:23023331
- CISD2: green, (biallelic; Wolfram syndrome 2, MIM# 604928)
- CLDN14: green, (biallelic; Deafness, autosomal recessive 29, MIM# 614035) PMID:11163249 PMID:20811388
- CLDN9: green, (biallelic; Deafness, autosomal recessive 116, MIM#619093) PMID:31175426 PMID:19696885
- CLIC5: green, (biallelic; Autosomal recessive nonsyndromic hearing loss 103, MONDO:0014469) PMID:24781754 PMID:17021174
- CLPP: green, (biallelic; Perrault syndrome 3, MIM# 614129) PMID:23541340 PMID:27087618
- CLRN1: green, (biallelic; Usher syndrome, type 3A, MIM# 276902) PMID:11524702 PMID:24596593
- CLRN2: green, (biallelic; Non-syndromic hearing loss; Deafness, autosomal recessive 117, MIM#	619174) PMID:39446282 PMID:38243601
- CNRIP1: red, (monoallelic; Deafness, autosomal dominant 58	MIM#615654) PMID:32337552 PMID:19159392
- COCH: green, (both monoallelic and biallelic; Deafness, autosomal dominant 9, MIM# 601369; Deafness, autosomal recessive 110, MIM#	618094) PMID:16151338 PMID:28116169
- COG4 (component of oligomeric golgi complex 4): green, (monoallelic; Saul-Wilson syndrome, OMIM:618150; Microcephalic osteodysplastic dysplasia, Saul-Wilson type, MONDO:0019407) PMID:30290151 PMID:31949312
- COL11A1: green, (monoallelic; Stickler syndrome, type II, MIM# 604841; Marshall syndrome, MIM# 154780)
- COL11A2: green, (both monoallelic and biallelic; Deafness, autosomal dominant 13, MIM# 601868; Deafness, autosomal recessive 53, MIM# 609706) PMID:10581026 PMID:25633957
- COL2A1: green, (monoallelic; Stickler syndrome, type I, MIM108300) PMID:27408751
- COL4A3: green, (both monoallelic and biallelic (but biallelic mutations cause a more severe disease form); Alport syndrome 2, autosomal recessive, MIM# 203780; Alport syndrome 3, autosomal dominant, MIM# 104200)
- COL4A4: green, (both monoallelic and biallelic (but biallelic mutations cause a more severe disease form); Alport syndrome 2, autosomal recessive, MIM# 203780; Alport syndrome 3, autosomal dominant, MIM# 104200) PMID:20301386
- COL4A5: green, (x-linked; Alport syndrome 1, X-linked, MIM# 301050)
- COL4A6 (collagen type IV alpha 6 chain): green, (x-linked; Deafness, X-linked 6, MIM# 300914) PMID:23714752 PMID:33840813
- COL9A1: green, (biallelic; Stickler syndrome, type IV, MIM#614134)
- COL9A2 (collagen type IX alpha 2 chain): green, (biallelic; Stickler syndrome, type V, MIM# 614284) PMID:31090205 PMID:21671392
- COL9A3: green, (biallelic; Stickler syndrome, type VI, MIM# 620022) PMID:30450842 PMID:31090205
- CPD: green, (biallelic; Nonsyndromic genetic hearing loss, MONDO:0019497, CPD-related)
- CRLS1: green, (biallelic; Combined oxidative phosphorylation deficiency 57, MIM# 620167) PMID:35147173
- CRYM: green, (monoallelic; Deafness, autosomal dominant 40, MIM#	616357) PMID:12471561 PMID:16740909
- CTDSP2 (CTD small phosphatase 2): amber, (monoallelic; Craniofacial microsomia, MONDO:0015397) PMID:39941065 PMID:38731925
- DAP3: green, (biallelic; Perrault syndrome 7, MIM# 621101) PMID:39701103
- DCAF17: green, (biallelic; Woodhouse-Sakati syndrome, MIM# 241080) PMID:19026396 PMID:20507343
- DCDC2: red, (biallelic; Deafness, autosomal recessive 66, MIM#	610212) PMID:25601850 PMID:22558177
- DDX11: green, (biallelic; Warsaw breakage syndrome - MIM#613398)
- DHRSX: green, (biallelic; Congenital disorder of glycosylation, type 1DD, MIM# 301133) PMID:38821050
- DIABLO: amber, (monoallelic; Deafness, autosomal dominant 64, MIM#	614152) PMID:21722859 PMID:10929711
- DIAPH1: green, (monoallelic; DIAPH1-related sensorineural hearing loss-thrombocytopenia syndrome, MONDO:0044635) PMID:27707755 PMID:27808407
- DIAPH3: green, (monoallelic; Auditory neuropathy, autosomal dominant, 1, MIM#609129) PMID:23441200 PMID:20624953
- DLX5: amber, (biallelic; Split-hand/foot malformation 1 with sensorineural hearing loss, MIM# 	220600) PMID:41760400 PMID:22121204
- DMXL2: green, (both monoallelic and biallelic; Deafness, autosomal dominant 71, MIM#617605; Epileptic encephalopathy, early infantile, 81, MIM#618663, includes deafness) PMID:27657680 PMID:22875945
- DNAJC3: green, (biallelic; Ataxia, combined cerebellar and peripheral, with hearing loss and diabetes mellitus - MIM#616192) PMID:33486469 PMID:34630333
- DNMT1: green, (monoallelic; Hereditary sensory neuropathy-deafness-dementia syndrome, MONDO:0013584)
- DSPP: green, (monoallelic; Deafness, autosomal dominant 39, with dentinogenesis, MIM#	605594) PMID:29741433 PMID:11175790
- EDN3: green, (biallelic; Waardenburg syndrome, type 4B, MIM# 613265) PMID:8630502 PMID:11303518
- EDNRB: green, (both monoallelic and biallelic; Waardenburg syndrome, type 4A, MIM# 277580)
- EHD1: amber, (biallelic; Inherited renal tubular disease, MONDO:0015962, EHD1-related) PMID:35149593
- ELMOD3: red, (both monoallelic and biallelic; Deafness, autosomal recessive 88, MIM# 615429; Deafness, autosomal dominant 81, MIM# 619500) PMID:24039609 PMID:31628468
- EPS8: green, (biallelic; Deafness, autosomal recessive 102, MIM#	615974) PMID:24741995
- EPS8L2: green, (biallelic; Deafness autosomal recessive 106, MIM#	617637) PMID:26282398 PMID:23918390
- ERAL1: amber, (biallelic; Perrault syndrome 6, MIM#	617565) PMID:28449065
- ERBB2: red, (biallelic; Visceral neuropathy, familial, 2, autosomal recessive, MIM # 619465, Complex neurocristinopathy) PMID:33497358
- ERCC2: green, (biallelic; Xeroderma pigmentosum, group D, MIM# 278730; MONDO:0010212) PMID:7849702 PMID:9758621
- ERCC3: green, (biallelic; Xeroderma pigmentosum, group B 61, MIM#0651) PMID:2167179 PMID:10447254
- ERCC4: green, (biallelic; Xeroderma pigmentosum, group F, MIM# 278760; MONDO:0010215) PMID:23623386 PMID:8797827
- ESPN: green, (biallelic; Deafness, autosomal recessive 36, MIM# 609006; Deafness, autosomal dominant 91, MIM# 621556) PMID:15286153 PMID:18973245
- ESRP1: red, (biallelic; Deafness, autosomal recessive 109, MIM#	618013) PMID:29107558
- ESRRB: green, (biallelic; Deafness, autosomal recessive 35, MIM#608565) PMID:18179891 PMID:31389194
- EYA1: green, (monoallelic; Branchiootic syndrome 1, MIM# 602588)
- EYA4: green, (monoallelic; Deafness, autosomal dominant 10, MIM# 601316) PMID:11159937 PMID:17568404
- FBRSL1: amber, (monoallelic; Malformation and intellectual disability syndrome)
- FDXR: green, (biallelic; Auditory neuropathy and optic atrophy, MIM# 617717) PMID:28965846
- FGF3: green, (biallelic; Deafness, congenital with inner ear agenesis, microtia, and microdontia, MIM# 610706) PMID:21480479 PMID:21306635
- FITM2: green, (biallelic; Siddiqi syndrome MIM#618635; dystonia) PMID:28067622 PMID:30214770
- FMN1: amber, (biallelic; Hearing loss disorder MONDO:0005365) PMID:20610440 PMID:19383632
- FOXF2 (forkhead box F2): amber, (biallelic; profound sensorineural hearing loss (SNHL); cochlea malformations) PMID:30561639 PMID:22022403
- FOXI1 (forkhead box I1): green, (both monoallelic and biallelic; autosomal recessive distal renal tubular acidosis MONDO:0018440; Hearing loss disorder, MONDO:0005365, FOXI1-related) PMID:41833579 PMID:27997596
- FOXL1 (forkhead box L1): red, (monoallelic; Otosclerosis 11 #MIM620576)
- FRY: amber, (biallelic; Sensorineural hearing loss disorder, MONDO:0020678, FRY-related; Neurodevelopmental disorder, MONDO:0700092, FRY-related)
- FXN: green, (biallelic; Friedreich ataxia MIM#229300) PMID:18515321 PMID:25791504
- GAB1: red, (biallelic; hearing loss, autosomal recessive MONDO:0019588) PMID:29408807
- GAS2: amber, (biallelic; Deafness, autosomal recessive 125, MIM#620877) PMID:33964205
- GATA2: green, (monoallelic; GATA2 deficiency with susceptibility to MDS/AML MONDO:0042982) PMID:21670465 PMID:21242295
- GATA3: green, (monoallelic; Hypoparathyroidism, sensorineural deafness, and renal dysplasia, MIM# 146255) PMID:10935639 PMID:11389161
- GGPS1: green, (biallelic; Muscular dystrophy, congenital hearing loss, and ovarian insufficiency syndrome, MIM# 619518; Muscular dystrophy) PMID:32403198
- GIPC3: green, (biallelic; Deafness, autosomal recessive 15, MIM# 601869) PMID:21326233 PMID:21660509
- GJA1: red, (monoallelic; Nonsyndromic genetic hearing loss, MONDO:0019497)
- GJB1: green, (x-linked; Charcot-Marie-Tooth neuropathy, X-linked dominant, 1, MIM#302800; MONDO:0010549) PMID:28448691 PMID:20193560
- GJB2: green, (both monoallelic and biallelic; Bart-Pumphrey syndrome, MIM#149200; Deafness, autosomal dominant 3A, MIM#601544) PMID:9529365 PMID:14985372
- GJB3: red, (monoallelic; Deafness, autosomal dominant 2B, MIM# 612644) PMID:9843210
- GJB4: red, (unknown; Deafness)
- GJB6: green, (other; Deafness, autosomal recessive and autosomal dominant)
- GOSR2 (golgi SNAP receptor complex member 2): red, (biallelic; hearing loss, autosomal recessive, MONDO:0019588, GOSR2-related) PMID:37074134
- GPR156: green, (biallelic; Deafness, autosomal recessive 121, MIM# 620551)
- GPRASP2: red, (x-linked; X-linked external auditory canal atresia-dilated internal auditory canal-facial dysmorphism syndrome MONDO:0044702) PMID:28096187 PMID:41688572
- GPSM2 (G protein signaling modulator 2): green, (biallelic; Chudley-McCullough syndrome, MIM# 604213) PMID:20602914 PMID:22578326
- GRAP: red, (biallelic; Deafness, autosomal recessive 114, MIM#	618456) PMID:30610177
- GREB1L (GREB1 like retinoic acid receptor coactivator): green, (monoallelic; Renal hypodysplasia/aplasia 3, OMIM# 617805; Deafness, autosomal dominant 80, MIM# 619274) PMID:29955957
- GRHL2 (grainyhead like transcription factor 2): green, (monoallelic; Deafness, autosomal dominant 28, MIM# 608641)
- GRXCR1 (glutaredoxin and cysteine rich domain containing 1): green, (biallelic; Deafness, autosomal recessive 25, MIM# 613285) PMID:20137778 PMID:25802247
- GRXCR2: green, (biallelic; Deafness, autosomal recessive 101, MIM#	615837) PMID:24619944 PMID:33528103
- GSDME: green, (monoallelic; Deafness, autosomal dominant 5, MIM# 600994) PMID:9771715 PMID:14676472
- HAAO: green, (biallelic; Vertebral, cardiac, renal, and limb defects syndrome 1, MIM#	617660) PMID:28792876 PMID:33942433
- HARS1: red, (biallelic; Usher syndrome type 3B, MIM# 614504) PMID:22279524
- HARS2: green, (biallelic; Perrault syndrome 2, MIM#	614926) PMID:21464306 PMID:27650058
- HGF: green, (unknown; Deafness, autosomal recessive 39, MIM# 608265) PMID:19576567 PMID:27488639
- HOMER2: green, (monoallelic; Deafness, autosomal dominant 68, MIM# 616707) PMID:25816005 PMID:30047143
- HOXA1: green, (biallelic; Athabaskan brainstem dysgenesis syndrome MIM#601536; Bosley-Salih-Alorainy syndrome MIM#601536) PMID:16155570 PMID:18412118
- HOXA2: green, (both monoallelic and biallelic; Microtia with or without hearing impairment, MIM# 612290) PMID:18394579 PMID:23775976
- HSD17B4: green, (biallelic; Perrault syndrome 1, MIM# 233400) PMID:24553428 PMID:23181892
- HSD17B7: red, (monoallelic; Sensorineural hearing loss disorder, MONDO:0020678) PMID:42233258
- IARS2: green, (biallelic; Cataracts, growth hormone deficiency, sensory neuropathy, sensorineural hearing loss, and skeletal dysplasia, MIM#	616007) PMID:39994538 PMID:36704128
- IKZF2: green, (monoallelic; nonsyndromic genetic hearing loss MONDO:0019497, IKZF2-related)
- ILDR1: green, (biallelic; Deafness, autosomal recessive 42, MIM# 609646) PMID:21255762 PMID:23226338
- KARS1: green, (biallelic; Congenital deafness and adult-onset progressive leukoencephalopathy (DEAPLE), MIM#619196; Deafness, autosomal recessive 89, MIM#	613916) PMID:23768514 PMID:23768514
- KCNE1: green, (biallelic; Jervell and Lange-Nielsen syndrome 2, MIM# 612347)
- KCNJ10: green, (biallelic; SESAME syndrome, MIM#	612780) PMID:21849804 PMID:19289823
- KCNJ16: green, (biallelic; Inherited renal tubular disease, MONDO:0015962, KCNJ16-related; Renal tubulopathy) PMID:33811157 PMID:33840812
- KCNQ1: green, (biallelic; Jervell and Lange-Nielsen syndrome, MIM#	220400)
- KCNQ4: green, (monoallelic; Deafness, autosomal dominant 2A, MIM# 600101) PMID:10369879
- KDM3B: green, (monoallelic; Diets-Jongmans syndrome, MIM# 618846; Intellectual disability) PMID:30929739
- KIT: green, (monoallelic; Piebaldism, MIM#	172800)
- KITLG: green, (both monoallelic and biallelic; Waardenburg syndrome, MONDO:0018094, KITLG-related; Deafness, autosomal dominant 69, unilateral or asymmetric, MIM#	616697) PMID:26522471
- KMT2C: green, (monoallelic; Kleefstra syndrome 2, MIM#617768; Neurodevelopmental disorder, MONDO:0700092, KMT2C-related) PMID:39013459
- KMT2D: green, (monoallelic; Branchial arch abnormalities, choanal atresia, athelia, hearing loss, and hypothyroidism syndrome (BCAHH), MIM#620186) PMID:31949313 PMID:32083401
- LARS2: green, (biallelic; Perrault syndrome 4, MIM#615300)
- LETM1: green, (biallelic; Childhood-onset neurodegeneration with multisystem involvement due to mitochondrial dysfunction (CONDMIM), MIM#620089) PMID:36055214
- LHFPL5: green, (biallelic; Deafness, autosomal recessive 67, MIM# 610265) PMID:16459341 PMID:16752389
- LHX3: green, (biallelic; Pituitary hormone deficiency, combined, 3, MIM# 221750)
- LMNA: green, (monoallelic; Laminopathy (MONDO#0021106), LMNA-related)
- LMX1A: green, (both monoallelic and biallelic (but biallelic mutations cause a more severe disease form); Deafness, autosomal dominant 7 MIM#601412; Deafness, autosomal recessive) PMID:29754270 PMID:29971487
- LMX1B: green, (monoallelic; Nail-patella syndrome (MIM#161200), MONDO:0008061)
- LOXHD1: green, (biallelic; Deafness, autosomal recessive 77, MIM# 613079) PMID:19732867 PMID:25792669
- LRP2: green, (biallelic; Donnai-Barrow syndrome, MIM#222448)
- LRTOMT: green, (biallelic; Deafness, autosomal recessive 63, MIM# 611451) PMID:18953341 PMID:18794526
- MANF: amber, (biallelic; Diabetes, deafness, developmental delay, and short stature syndrome, MIM# 620651) PMID:26077850 PMID:33500254
- MAP1B: green, (monoallelic; Deafness, autosomal dominant 83, MIM# 619808)
- MAP2K1: green, (monoallelic; Noonan Syndrome with Multiple Lentigines, OMIM # 615279)
- MAP3K1: red, (biallelic; Hearing loss disorder, MONDO:0005365, MAP3K1-related) PMID:39062623
- MAP3K20 (mitogen-activated protein kinase kinase kinase 20): green, (monoallelic; Syndromic disease, MONDO:0002254, MAP3K20-related) PMID:38451290
- MARVELD2: green, (biallelic; Deafness, autosomal recessive 49, MIM# 610153) PMID:17186462 PMID:18084694
- MASP1: green, (biallelic; 3MC syndrome 1, MIM#	257920)
- MCM2: red, (monoallelic; Deafness, autosomal dominant 70, MIM# 616968) PMID:26196677 PMID:35652205
- MEPE: amber, (monoallelic; Nonsyndromic genetic hearing loss, MONDO:0019497, MEPE-related; hereditary congenital facial paresis) PMID:30287925
- MET: red, (biallelic; Deafness, autosomal recessive 97, MIM#	616705) PMID:25941349 PMID:31801140
- MIA3: green, (biallelic; Ondontochondrodysplasia 2 with hearing loss and diabetes , MIM#619269) PMID:32101163 PMID:33778321
- MINAR2: green, (biallelic; Deafness, autosomal recessive 120, OMIM:620238) PMID:35727972
- MIR96: amber, (monoallelic; Deafness, autosomal dominant 50, MIM# 613074) PMID:19363479 PMID:29325119
- MITF: green, (both monoallelic and biallelic; Waardenburg syndrome, type 2A, MIM# 193510; Deafness) PMID:7874167 PMID:23512835
- MN1: green, (monoallelic; Conductive and sensorineural hearing loss; CEBALID syndrome, MIM#	618774) PMID:31834374
- MORC2: green, (monoallelic; Developmental delay, impaired growth, dysmorphic facies, and axonal neuropathy, MIM# 619090; Developmental delay) PMID:32693025
